Werner syndrome ATP-dependent helicase (WRN)
Therapeutic Target Database, literature-reported target

Gene: WRN
Synonyms: DNA helicase, RecQ-like type 3; RecQ3; Exonuclease WRN; RecQ protein-like 2
EC number: EC 3.1.-.-
Function: Multifunctional enzyme that has both magnesium and ATP-dependent DNA-helicase activity and 3'->5' exonuclease activity towards double-stranded DNA with a 5'-overhang. Has no nuclease activity towards single-stranded DNA or blunt-ended double-stranded DNA. Binds preferentially to DNA substrates containing alternate secondary structures, such as replication forks and Holliday junctions. May play an important role in the dissociation of joint DNA molecules that can arise as products of homologous recombination, at stalled replication forks or during DNA repair. Alleviates stalling of DNA polymerases at the site of DNA lesions. Important for genomic integrity. Plays a role in the formation of DNA replication focal centers; stably associates with foci elements generating binding sites for RP-A (By similarity). Plays a role in double-strand break repair after gamma-irradiation.

Drugs by highest clinical status
Investigative: NSC 19630
